Disease: solitary median maxillary central incisor
Species: Homo sapiens
Database: Rat Genome Database disease ontology annotations
Description: A tooth disease characterized by single deciduous and parmanent maxillary central incisor that may be isolated or occur with a range of other systemic anomalies that has material basis in heterozygous mutation in SHH on chromosome 7q36.3.
Identifier: DOID:0111380
Synonyms: fused incisors; single central maxillary incisor; single median maxillary central incisor; single upper central incisor; SMMCI; SMMCI syndrome
Parent terms: is a autosomal dominant disease; is a anodontia
Evidence codes: EXP inferred from experiment; IAGP association of genotype and phenotype

Genes annotated directly (5):
- EP300 (EP300 lysine acetyltransferase): IAGP from ClinVar PMID:25741868
- FOXA2 (forkhead box A2): IAGP from ClinVar
- PLXNA1 (plexin A1): IAGP from ClinVar
- SHH (sonic hedgehog signaling molecule): EXP from CTD; IAGP from ClinVar; IAGP from OMIM; 2 more
- SIX3 (SIX homeobox 3): IAGP from ClinVar PMID:18791198
